# spiracular tracheal branch primordium

Organism: Drosophila melanogaster
Source: Alliance of Genome Resources curated wild-type expression

Region of a tracheal primordium that develops into an embryonic/larval spiracular branch. During stages 11 and 12, the invaginating tracheal pit forms an L shape. The arm of the L heading inwards from the surface forms the spiracular branch primordium. In all except the first and tenth tracheal metameres, the spiracular branch collapses, forming a solid cord.

Genes expressed here (1):
- robo2 (roundabout 2): (embryonic stage 14, immunohistochemistry) PMID:14651924

Identifier: FBbt:00005589
Synonyms: embryonic spiracular branch
Parent terms: is a tracheal branch primordium; is a primary segmental tracheal branch primordium; part of tracheal pit
